Organism: Dictyostelium discoideum
Source: Gene Ontology annotations
Aspect: cellular component
Evidence codes: IBA biological aspect of ancestor; IDA direct assay; IEA electronic annotation; ISS sequence or structural similarity

Genes annotated directly (8):
- p80 (endosomal membrane protein): located in, IDA PMID:16920105; IEA
- wdr91 (WD40 repeat-containing protein): is active in, IBA | located in, ISS; IEA
- vps36 (vacuolar protein sorting 36): is active in, IBA
- DDB_G0286707 (colon cancer-associated Mic1-like domain-containing protein): is active in, IBA | located in, ISS; IEA
- rpkA (G-protein-coupled receptor family protein): colocalizes with, IDA PMID:22073313
- vamp7B (longin domain-containing protein): located in, IEA; ISS PMID:12175335
- cpnA (copine A): located in, IDA PMID:16343335
- vamp7A (longin domain-containing protein): located in, IDA PMID:12175335; IEA

Genes annotated directly: located in, ISS; IEA (4):
litaf, pip5k3, rab7A, yipf1

Genes annotated directly: located in, IEA (4):
vps28 vps37 vps32 tsg101

GO term: late endosome membrane
The lipid bilayer surrounding a late endosome.
Identifier: GO:0031902
Parent terms: is a endosome membrane; part of late endosome
